Gene list: KEGG_MEDICUS_REFERENCE_NECTIN2_INTERACTIONS
Species: Homo sapiens
Database: MSigDB 2026.2.Hs, KEGG MEDICUS pathways
Description: Pathway Definition from KEGG: (NECTIN2/3,PVRIG,TIGIT,DNAM1) == NECTIN2 -> AFDN. NECTIN2 interactions. Pathway ID: N01950. Pathway type: Reference. Pathway class: nt06546 IgSF CAM signaling.
Exact source: N01950

Members (6):
- NECTIN3 (nectin cell adhesion molecule 3)
- TIGIT (T cell immunoreceptor with Ig and ITIM domains)
- PVRIG (PVR related immunoglobulin domain containing)
- CD226 (CD226 molecule)
- AFDN (afadin, adherens junction formation factor)
- NECTIN2 (nectin cell adhesion molecule 2)
